# purine nucleoside catabolic process

Organism: Canis lupus familiaris
Source: Gene Ontology annotations
Aspect: biological process
Evidence codes: ISS sequence or structural similarity

The chemical reactions and pathways resulting in the breakdown of purine nucleoside, one of a family of organic molecules consisting of a purine base covalently bonded to a sugar ribose (a ribonucleoside) or deoxyribose (a deoxyribonucleoside).

Genes annotated directly (1):
- NUDT1 (nudix hydrolase 1): involved in, ISS

Further genes annotated to more specific terms (6):
- ADA (adenosine deaminase)
- ENPP4 (ectonucleotide pyrophosphatase/phosphodiesterase 4)
- MAPDA (N6-Methyl-AMP deaminase)
- PNP (purine nucleoside phosphorylase)
- URAD (ureidoimidazoline (2-oxo-4-hydroxy-4-carboxy-5-) decarboxylase)
- XDH (xanthine dehydrogenase)

Identifier: GO:0006152
Synonyms: purine nucleoside breakdown; purine nucleoside catabolism; purine nucleoside degradation
Parent terms: is a nucleoside catabolic process; is a purine nucleoside metabolic process; is a purine-containing compound catabolic process
Child terms with annotated genes: purine deoxyribonucleoside catabolic process (3); purine ribonucleoside catabolic process (6)
